MSpappa
Caenorhabditis elegans, Alliance of Genome Resources curated wild-type expression

embryonic cell

Identifier: WBbt:0006150
Parent terms: is a embryonic cell

Genes expressed here (4):
- egl-18 (Putative transcription factor egl-18): (Nematoda Life Stage, in situ reporter) PMID:11532911
- elt-6 (Transcription factor elt-6): (Nematoda Life Stage, in situ reporter) PMID:11532911
- hlh-2 (Helix-loop-helix protein hlh-2): (Nematoda Life Stage, immunohistochemistry) PMID:9187144
- pha-4 (Defective pharyngeal development protein 4): (Nematoda Life Stage, in situ reporter) PMID:18587405
